Organism: Homo sapiens
Source: Comparative Toxicogenomics Database

Marker or mechanism genes (38):
- ABCA12 (ATP binding cassette subfamily A member 12): PMID 35837087
- ABCA8 (ATP binding cassette subfamily A member 8): PMID 35837087
- ABCB6 (ATP binding cassette subfamily B member 6 (LAN blood group)): PMID 35837087
- ABCB8 (ATP binding cassette subfamily B member 8): PMID 35837087
- ABCC10 (ATP binding cassette subfamily C member 10): PMID 35837087
- ATP7A (ATPase copper transporting alpha): PMID 22304828
- CCNE1 (cyclin E1): PMID 19385967
- CD274 (CD274 molecule): PMID 22396772
- CHD5 (chromodomain helicase DNA binding protein 5): PMID 26121086
- CRABP2 (cellular retinoic acid binding protein 2): PMID 8400267
- CRLF2 (cytokine receptor like factor 2): PMID 22904298
- CST3 (cystatin C): PMID 19747051
- CSTB (cystatin B): PMID 19747051
- CTNNB1 (catenin beta 1): PMID 34019859
- CTSL (cathepsin L): PMID 19747051
- CYP19A1 (cytochrome P450 family 19 subfamily A member 1): PMID 28112739
- DOCK8 (dedicator of cytokinesis 8): PMID 26121086
- EEF2 (eukaryotic translation elongation factor 2): PMID 21554491
- ERBB2 (erb-b2 receptor tyrosine kinase 2): PMID 20079691, 21638049, 26124351
- ERBB3 (erb-b2 receptor tyrosine kinase 3): PMID 21638049
- ERCC4 (ERCC excision repair 4, endonuclease catalytic subunit): PMID 20062074
- FLT1 (fms related receptor tyrosine kinase 1): PMID 23146280, 26124351
- HMGCS2 (3-hydroxy-3-methylglutaryl-CoA synthase 2): PMID 27816970
- HRAS (HRas proto-oncogene, GTPase): PMID 26121086
- ITPA (inosine triphosphatase): PMID 23029095
- KRAS (KRas proto-oncogene, GTPase): PMID 26121086
- MGMT (O-6-methylguanine-DNA methyltransferase): PMID 20131314
- MMP7 (matrix metallopeptidase 7): PMID 25596746
- NT5C2 (5'-nucleotidase, cytosolic II): PMID 23377183
- PGR (progesterone receptor): PMID 19747051
- POMC (proopiomelanocortin): PMID 20078871
- PTPN14 (protein tyrosine phosphatase non-receptor type 14): PMID 26121086
- SLC19A1 (solute carrier family 19 member 1): PMID 17255265
- SULT1A1 (sulfotransferase family 1A member 1): PMID 30120701
- TOP1 (DNA topoisomerase I): PMID 30132517
- TOP2A (DNA topoisomerase II alpha): PMID 20079691, 22204715, 30132517
- VEGFC (vascular endothelial growth factor C): PMID 26124351
- YAP1 (Yes1 associated transcriptional regulator): PMID 26121086

Therapeutic target genes (3):
- CXCL12 (C-X-C motif chemokine ligand 12): PMID 22607768
- CXCL13 (C-X-C motif chemokine ligand 13): PMID 22607768
- CXCL5 (C-X-C motif chemokine ligand 5): PMID 22607768

Disease: Recurrence
Identifier: MESH:D012008
